Organism: Homo sapiens
Source: miEAA, miRTarBase mature

microRNAs (1):
- hsa-miR-215-5p

microRNA set: RACGAP1P
